U6 snRNA binding
Danio rerio, Gene Ontology annotations

Binding to a U6 small nuclear RNA (U6 snRNA).

Identifier: GO:0017070
Parent terms: is a snRNA binding
Child terms with annotated genes: U6 snRNA 3'-end binding (1)
Aspect: molecular function
Evidence codes: IBA biological aspect of ancestor; IEA electronic annotation; ISS sequence or structural similarity

Genes annotated directly (4):
- rbm22 (RNA binding motif protein 22): enables, ISS; IBA
- sart3 (spliceosome associated factor 3, U4/U6 recycling protein): enables, ISS
- prpf8 (pre-mRNA processing factor 8): enables, IEA
- larp7 (La ribonucleoprotein 7, transcriptional regulator): enables, ISS

Further genes annotated to more specific terms (1):
- mettl16 (methyltransferase 16, N6-methyladenosine)
